PFOCR Pathway Figure Associations 2023
Organism: Homo sapiens
Source: Harmonizome

CDK4, CDK6, EGFR, ERBB2, GRB2 (PMC2668926__F1; EGFR Signaling Pathway (Pathway Figure Optical Character Recognition, ))
JAK2, MTOR, STAT3 (PMC2797892__F10; Pathway induction after pathophysiologic stimulation of BSMC by three coordinate stimuli: strain, hypoxia, and damaged matrix (Pathway Figure Optical Character Recognition, ))
MAL, SRF, TYR (PMC3241960__F5; Sarcolemmal actin assembly and nuclear signaling (Pathway Figure Optical Character Recognition, ))
AHI1, ARL13B, CEP290, INPP5E, PCM1, SHH (PMC2953617__F2; JS genes implicated in the Shh, Wnt, and PDGFA signaling pathway (Pathway Figure Optical Character Recognition, ))
ATR, CD36, CKM, GAPDH (PMC1890373__F2; Molecular system bioenergetics: regulation of substrate supply in response to heart energy demands (Pathway Figure Optical Character Recognition, ))
MLST8, PDK1, RHEB, RICTOR, TSC2 (PMC3203685__F1; Summary of the Proceedings from the 10th Annual Meeting of Molecularly Targeted Therapy in NSCLC (Pathway Figure Optical Character Recognition, ))
GHR, GHRH, GHRHR, IGF2R, INS, SST (PMC2989404__F1; Eighteen Insulin-like Growth Factor (IGF) pathway genes, circulating levels of IGF-1 and its binding protein (IGFBP-3), and risk of prostate and breast cancer (Pathway Figure Optical Character Recognition, ))
AR, EGFR, TLR4 (PMC2912804__F7; Role of PGE2 in bridging TLR4 signaling and intestinal tumorigenesis (Pathway Figure Optical Character Recognition, ))
ACE, CA1, CA3, NTS (PMC3100722__F1; The neuroendocrine (a), limbic (b), and brainstem (c) inter-related, stress-activated corticotropin releasing hormone (CRH) loops (Pathway Figure Optical Character Recognition, ))
CXCL12, CXCR4, EGF, VHL (PMC2774878__F2; The role of circulating mesenchymal progenitor cells (fibrocytes) in the pathogenesis of pulmonary fibrosis. (Pathway Figure Optical Character Recognition, ))
FGF9, FOXL2, RSPO1, SOX9, SRY, WNT4 (PMC2776915__F1; A genetic model for sex determination, controlled by a balance of antagonistic pathways (Pathway Figure Optical Character Recognition, ))
CD2AP, GDNF, NOTCH1 (PMC2881215__F1; Signaling in podocyte apoptosis (Pathway Figure Optical Character Recognition, ))
CDC25A, SMAD2, SMAD3, SMAD4 (PMC2981460__F1; TGFB canonical signal transduction pathway and transcriptional responses mediating TGFB growth inhibitory effects (Pathway Figure Optical Character Recognition, ))
FLT1, NRP1, NRP2, VEGFC (PMC2637898__F4; VEGF signaling pathways (Pathway Figure Optical Character Recognition, ))
ABCA1, CYP27A1, DHCR7 (PMC3035679__F3; Human inherited and mouse experimental defects in the cholesterol biosynthesis pathway that cause myelin disorders (Pathway Figure Optical Character Recognition, ))
CD40, TNF, TRAF2 (PMC3051001__F1; RIP1 COMES BACK TO LIFE AS A CELL DEATH REGULATOR IN TNFR1 SIGALING (Pathway Figure Optical Character Recognition, ))
NIN, NUP133, NUP85 (PMC2938637__F2; Current model of early symbiotic signaling pathways (Pathway Figure Optical Character Recognition, ))
ARC, EGR1, MTOR, NPAS4 (PMC3215943__F4; MOLECULAR MECHANISMS OF FEAR LEARNING AND MEMORY (Pathway Figure Optical Character Recognition, ))
BCL3, CD40, RELA, RELB (PMC3136091__F1; Canonical and non-canonical NFKB signalling pathways (Pathway Figure Optical Character Recognition, ))
ADO, BHMT, CBS (PMC2849704__F1; Homocysteine metabolism in liver and kidney (Pathway Figure Optical Character Recognition, ))
MYC, ORAI1, STIM1 (PMC2974775__F4; Ca2+ waves activate transcription factor NFAT that in turn controls cell cycle (Pathway Figure Optical Character Recognition, ))
BAK1, CERK, CUL1 (PMC3131157__F6; Manipulation of plant cell ubiquitin pathway by bacterial pathogens (Pathway Figure Optical Character Recognition, ))
IRAK4, IRF7, TAB2, TIRAP, TRAF6 (PMC3182762__F1; TLR signaling pathways (Pathway Figure Optical Character Recognition, ))
GPI, ICAM1, VCAM1 (PMC2882796__F1; Does Activation of the Blood Coagulation Cascade Play a Role in Malaria Pathogenesis? (Pathway Figure Optical Character Recognition, ))
ALDH1L1, CBS, CYP2E1, DHFR, MTHFR (PMC3250228__F3; FOLATE-ALCOHOL AND CANCER PATHWAY HYPOTHESES (Pathway Figure Optical Character Recognition, ))
RAD18, REV1, XRCC2, XRCC3 (PMC152905__F6; Rev1 is essential for DNA damage tolerance and non-templated immunoglobulin gene mutation in a vertebrate cell line (Pathway Figure Optical Character Recognition, ))
BDNF, IGF1, MTOR (PMC2805706__F3; Brain foods: the effects of nutrients on brain function (Pathway Figure Optical Character Recognition, ))
FYN, MAP2K7, MUSK (PMC3104565__F1; Simplified diagrams for agrin-induced signaling (Pathway Figure Optical Character Recognition, ))
FER, FES, LYN, SYK (PMC2612524__F7; A potential model for contributions of F-BAR-containing adaptor proteins and PTKs in regulating FcɛRI signaling during internalization (Pathway Figure Optical Character Recognition, ))
DPH2, DPH3, DPH5 (PMC2562939__F1; The diphthamide modification on elongation factor-2 renders mammalian cells resistant to ricin (Pathway Figure Optical Character Recognition, ))
